Organism: Mus musculus
Source: Enrichr library MGI Mammalian Phenotype Level 4 2024
Set type: genes associated with a phenotype
Resource: http://www.informatics.jax.org/

Genes (38):
Abi1, Arhgef7, Armh3, Ascl2, Bmp2, Bmp4, Bptf, Cnot4, Coq4, Crb2, Cripto, Crls1, Dnmt3l, Dpm1, Esrrb, Erf, Fgf8, Fgfr1, G6pdx, H13, Hand1, Bap1, Med23, Myc, Nr6a1,
Nrbp1, Pagr1a, Pitrm1, Pnpla6, Rab21, Setd5, Smad1, Smad2, Supt3, Suz12, Tsix, Wnt7b, Wrap53

Set: Abnormal Chorion Morphology MP:0002836
